Organism: Rattus norvegicus
Source: MSigDB C2, Enrichment Map gene sets
Note: members projected from human orthologs

Genes (28):
- Abca1 (ATP binding cassette subfamily A member 1)
- Abcb1a (ATP binding cassette subfamily B member 1A)
- Abcb4 (ATP binding cassette subfamily B member 4)
- Abcc3 (ATP binding cassette subfamily C member 3)
- Abcd2 (ATP binding cassette subfamily D member 2)
- Abcd3 (ATP binding cassette subfamily D member 3)
- Abcg1 (ATP binding cassette subfamily G member 1)
- Abcg5 (ATP binding cassette subfamily G member 5)
- Cyp1a2 (cytochrome P450, family 1, subfamily a, polypeptide 2)
- Cyp24a1 (cytochrome P450, family 24, subfamily a, polypeptide 1)
- Cyp26a1 (cytochrome P450, family 26, subfamily a, polypeptide 1)
- Cyp2b2 (cytochrome P450, family 2, subfamily b, polypeptide 2)
- Cyp2c11 (cytochrome P450, subfamily 2, polypeptide 11)
- Cyp2e1 (cytochrome P450, family 2, subfamily e, polypeptide 1)
- Cyp4a8 (cytochrome P450, family 4, subfamily a, polypeptide 8)
- Cyp4b1 (cytochrome P450, family 4, subfamily b, polypeptide 1)
- Cyp8b1 (cytochrome P450 family 8 subfamily B member 1)
- Nr0b2 (nuclear receptor subfamily 0, group B, member 2)
- Nr1h3 (nuclear receptor subfamily 1, group H, member 3)
- Nr1h4 (nuclear receptor subfamily 1, group H, member 4)
- Nr1i2 (nuclear receptor subfamily 1, group I, member 2)
- Nr1i3 (nuclear receptor subfamily 1, group I, member 3)
- Ppara (peroxisome proliferator activated receptor alpha)
- Ppard (peroxisome proliferator-activated receptor delta)
- Pparg (peroxisome proliferator-activated receptor gamma)
- Rara (retinoic acid receptor, alpha)
- Rarg (retinoic acid receptor, gamma)
- Vdr (vitamin D receptor)

Pathway: BIOCARTA_NUCLEARRS_PATHWAY
